GO term: transport vesicle
Species: Drosophila melanogaster
Database: Gene Ontology annotations
Description: Any of the vesicles of the constitutive secretory pathway, which carry cargo from the endoplasmic reticulum to the Golgi, between Golgi cisternae, from the Golgi to the ER (retrograde transport) or to destinations within or outside the cell.
Identifier: GO:0030133
Synonyms: constitutive secretory pathway transport vesicle
Parent terms: is a cytoplasmic vesicle; part of endomembrane system
Child terms with annotated genes: trans-Golgi network transport vesicle (21); transport vesicle membrane (53); exocytic vesicle (77)
Aspect: cellular component
Evidence codes: IBA biological aspect of ancestor; IEA electronic annotation; ISS sequence or structural similarity

Genes annotated directly (4):
- Muted (muted): located in, IEA
- Pldn (Pallidin): is active in, IBA
- Sec22 (Secretory 22): located in, ISS PMID:10908590
- Ykt6 (YKT6 v-SNARE): located in, ISS PMID:10908590

Further genes annotated to more specific terms (110):
- Afti (Aftiphilin)
- AP-1-2beta (Adaptor Protein complex 1/2, beta subunit)
- AP-1gamma (Adaptor Protein complex 1, gamma subunit)
- AP-1mu (Adaptor Protein complex 1, mu subunit)
- AP-1sigma (Adaptor Protein complex 1, sigma subunit)
- AP-2alpha (Adaptor Protein complex 2, alpha subunit)
- AP-2mu (Adaptor Protein complex 2, mu subunit)
- AP-2sigma (Adaptor Protein complex 2, sigma subunit)
- Atet (ABC transporter expressed in trachea)
- BORCS5 (BLOC-1 related complex subunit 5)
- brp (bruchpilot)
- btsz (bitesize)
- Cadps (Calcium-dependent secretion activator)
- CanA1 (Calcineurin A1)
- CanB (Calcineurin B)
- CanB2 (Calcineurin B2)
- Catsup (Catecholamines up)
- CG1418 (uncharacterized protein)
- CG2611 (uncharacterized protein)
- CG5969 (uncharacterized protein)
- Chc (Clathrin heavy chain)
- Clc (Clathrin light chain)
- comt (comatose)
- cpx (complexin)
- Csp (Cysteine string protein)
- Dap160 (Dynamin associated protein 160)
- Dop1R2 (Dopamine 1-like receptor 2)
- Dysb (Dysbindin)
- Eps-15 (Epidermal growth factor receptor pathway substrate clone 15)
- Frq2 (Frequenin 2)
- fwe (flower)
- Gdi (GDP dissociation inhibitor)
- Hdc (Histidine decarboxylase)
- Hip14 (Huntingtin-interacting protein 14)
- IA-2 (IA-2 protein tyrosine phosphatase)
- jeb (jelly belly)
- Lamp1 (Lamp1)
- LanA (Laminin A)
- lap (like-AP180)
- lovit (loss of visual transmission)
- Mctp (Multiple C2 domain and transmembrane region protein)
- Membrin (membrin)
- mfr (misfire)
- MFS9 (Major Facilitator Superfamily Transporter 9)
- nSyb (neuronal Synaptobrevin)
- nwk (nervous wreck)
- p115 (p115)
- PICK1 (Protein interacting with C kinase 1)
- prt (portabella)
- Rab11 (Rab11)
- Rab27 (Rab27)
- Rab3 (Rab3)
- Rab3-GAP (Rab3 GTPase activating protein)
- Rab3-GEF (Rab3 GDP-GTP exchange factor)
- Rab35 (Rab35)
- Rab5 (Rab5)
- Rab8 (Rab8)
- Rab9 (Rab9)
- Rab9D (Rab at 9D)
- Rab9Db (Rab at 9Db)
- Rab9E (Rab at 9E)
- Rab9Fa (Rab at 9Fa)
- Rab9Fb (Rab at 9Fb)
- RabX2 (RabX2)
- Rep (Rab escort protein)
- rgn (regeneration)
- rogdi (rogdi)
- Rph (Rabphilin)
- Sar1 (Secretion-associated Ras-related 1)
- Scamp (scamp)
- SCAP (SREBP cleavage activating protein)
- Sec13 (Secretory 13)
- Sec16 (Secretory 16)
- Sec23 (Secretory 23)
- Sec24AB (Secretory 24AB)
- Sec24CD (Secretory 24CD)
- Sec31 (Secretory 31)
- Septin4 (Septin 4)
- sky (skywalker)
- Snapin (SNAP associated protein)
- spas (spastin)
- stac (staccato)
- stnA (stoned A)
- stnB (stoned B)
- Syb (Synaptobrevin)
- syd (sunday driver)
- Syn (Synapsin)
- Syngr (Synaptogyrin)
- Syt1 (Synaptotagmin 1)
- Syt12 (Synaptotagmin 12)
- Syt4 (Synaptotagmin 4)
- Syt7 (Synaptotagmin 7)
- Sytalpha (Synaptotagmin alpha)
- Sytbeta (Synaptotagmin beta)
- Syx1A (Syntaxin 1A)
- Syx6 (Syntaxin 6)
- Syx7 (Syntaxin 7)
- unc-13 (unc-13)
- unc-13-4A (unc-13-4A)
- VAChT (Vesicular acetylcholine transporter)
- Vamp7 (Vesicle-associated membrane protein 7)
- Vap33 (VAMP-associated protein 33kDa)
- VGAT (Vesicular GABA Transporter)
- VGlut (Vesicular glutamate transporter)
- Vha100-1 (Vacuolar H[+] ATPase 100kD subunit 1)
- Vmat (Vesicular monoamine transporter)
- Vps45 (Vacuolar protein sorting 45)
- Vti1a (Vesicle transport through interaction with t-SNAREs 1a)
- wls (wntless)
- ZnT33D (Zinc transporter 33D)
